# PMC7979715-41467 2021 21960 MOESM4 ESM.xlsx-CHD4-up-Gene Name

Organism: Homo sapiens
Source: Enrichr library Rummagene signatures
Set type: gene sets mined from supplementary tables of open-access papers
Resource: https://rummagene.com/

Labelled up (711):
ABCA4, ABCG5, ABCG8, ABTB3, ACAP1, ACCSL, ACVRL1, ADAMTS16, ADAMTSL1, ADCY10, ADCY5, ADGRB1, ADGRF4, ADGRG3, ADGRG5, ADHFE1, ADPRH, ADRA1B, AFF2, AGAP2, AGPAT4, AGXT2, ALDH1A1, ALDH1A2, ALDH5A1,
ALPL, AMHR2, ANKRD1, ANKUB1, ANPEP, ANTXRL, ANXA9, AOX1, APLN, APOE, ARF4, ARHGAP15, ARHGAP23, ARHGAP30, ARHGAP9, ARL4C, ARMCX5-GPRASP2, ARSI, ASCL1, ASIP, ATL1, ATP1A3, ATP1A4, ATP2B2, ATP2B3,
ATP6V0D2, ATP6V1C2, ATP8A2, AVPR2, AZGP1, BEX1, BEX2, BFSP2, BGN, BHLHE40, BOC, BST2, BTK, BTLA, C1QTNF3, C2, C2CD4C, C4A, C4B, C4B_2, C5AR2, C8G, CA12, CA9, CABP7,
CACNA1G, CACNA1S, CACNA2D2, CACNG4, CADM3, CADM4, CALU, CAMK1G, CAMK2B, CAMKV, CARMIL2, CATSPER1, CCDC146, CCDC152, CCDC50, CCDC69, CCL18, CCL3, CCL3L1, CCL3L3, CCR7, CCRL2, CD160, CD177, CD19,
CD22, CD244, CD248, CD34, CD4, CD52, CD5L, CD79B, CDC42SE2, CDH5, CDH7, CEACAM1, CEACAM5, CEACAM6, CEACAM7, CELA2A, CELA2B, CEND1, CES1, CES1P1, CFAP251, CFAP43, CFAP65, CFAP92, CHD5,
CHODL, CHRDL2, CHRNA6, CHRNB4, CLEC2L, CLIP4, CNKSR1, CNN1, CNTFR, CNTNAP1, COL14A1, COL17A1, COL6A3, COL8A2, COLEC11, COQ10A, CPA2, CPA5, CPED1, CPNE6, CPNE9, CRB1, CRLF3, CRTAC1, CRYAA,
CRYAB, CSF1, CSF1R, CSF2RA, CSPG4, CTCFL, CTF1, CTLA4, CTSK, CTSZ, CXXC5, CYB561, CYB561A3, CYP19A1, CYP3A43, CYP3A5, CYRIA, DACH2, DAPL1, DCAF12L1, DCAF12L2, DCPH1, DCT, DDO, DENND1C,
DES, DGKI, DGLUCY, DHRS2, DIO2, DKK2, DLG4, DNAH11, DNAJA4, DNAJB13, DNALI1, DNASE2B, DNER, DOCK2, DOCK3, DOK3, DPEP1, DRC1, DRD2, DRP2, DSC3, DSP, DUSP26, DYNLT4, DYSF,
ELAPOR1, ELFN2, EML6, EPB41L4A, EPHA10, ERFE, ESR1, EVC2, EXOC3L1, EXOC3L2, FA2H, FAAH, FAM110D, FCER1G, FCGR2A, FCGR2B, FCGR2C, FER1L5, FES, FGFR3, FGGY, FHAD1, FHIP1A, FILIP1, FKBP6,
FMOD, FRAS1, FRZB, FXYD6, FXYD6P3, GADL1, GAL3ST1, GAL3ST2, GALNT15, GALNT18, GAPDHS, GARIN1B, GAS2L2, GDPD3, GEM, GFAP, GIMAP5, GIPR, GJC3, GLDC, GLIS1, GLIS3, GLRA3, GM2A, GMFG,
GNA15, GPAT2, GPER1, GPN3, GPR132, GPR173, GPR4, GPR61, GPR85, GPRASP2, GPSM3, GPX3, GRB7, GRHL3, GRID1, GRIP1, GRM1, GSTA1, GSTA2, GSTA3, GSTA5, GSTM2, GULP1, GZMM, HCLS1,
HERPUD2, HFM1, HHAT, HNF4A, HOMER3, HPCAL4, HPGD, HR, HSPB2, HTR1D, HTR3B, HTRA4, HYAL1, ICOS, ICOSLG, IER3IP1, IFNGR1, IGF1, IGFN1, IL12RB2, IL13RA2, IL1R2, IL1RAPL1, IL23A, IL23R,
IL24, IL2RB, IL7R, INAVA, INHBE, INPP5D, INPP5J, IP6K3, IRF8, ITGAD, ITGAM, ITGAX, ITGB7, ITGBL1, ITK, ITPR3, JDP2, JPH4, KALRN, KCNAB1, KCNJ10, KCNJ12, KCNJ15, KCNJ18, KCNJ3,
KCNJ4, KCNK3, KCNK9, KDR, KEL, KIF1A, KLHL30, KLHL6, KRT23, KRT79, KRTAP19-1, KRTAP19-3, KRTAP19-5, KRTAP19-6, KRTAP5-10, KRTAP5-2, KRTAP5-7, LAMA3, LAMP3, LAPTM5, LEKR1, LELP1, LGI4, LHFPL1, LIN28A,
LONRF3, LPXN, LRAT, LRCH2, LRG1, LRRC3, LRRC43, LRRC7, LRRN4CL, LYG2, LYPD1, MAGEA10, MAGEA11, MAGEA3, MAGEA4, MAGEA6, MAGEA8, MAGEA9, MAGEA9B, MAGEB6, MAGEB6B, MAGEC2, MAGEE2, MAL, MAP3K15,
MAP7D2, MAPK10, MAPK13, MAPK8IP2, MATK, MBOAT4, MCAM, MCHR1, ME3, MEI1, MFN2, MFNG, MMP8, MMP9, MMRN2, MOSPD1, MPP4, MPP7, MPZ, MRGPRX2, MRGPRX3, MRGPRX4, MROH8, MS4A7, MST1R,
MUC4, MYL2, MYORG, MYOZ1, MYOZ2, MYRF, NAALAD2, NALF2, NAT8, NAT8B, NCALD, NCF2, NDRG4, NDUFC2, NDUFC2-KCTD14, NECTIN4, NIBAN1, NLGN3, NOL4L, NOSTRIN, NTRK1, OAS2, ODC1, OGDHL, OLFML1,
OLIG1, OMG, OPN5, OR7C1, OR7C2, OTOA, OTUD1, P2RY2, P4HA3, PADI1, PADI3, PAK3, PAPPA2, PCCA, PCDH1, PCDHGC5, PDE6B, PDE6G, PDGFRB, PDIA2, PDZK1, PDZK1P1, PGAM2, PGBD5, PHYHIPL,
PI4K2A, PIANP, PIGR, PIK3R5, PIPOX, PITPNM3, PIWIL2, PKLR, PKP1, PLA2G3, PLB1, PLCB2, PLD5, PLEKHA4, PLEKHA7, PLIN4, PLLP, PLPP2, PMAIP1, PMFBP1, PNMA3, POPDC2, PPL, PPY, PRF1,
PRICKLE2, PRL, PRLR, PROM1, PRR9, PRRG1, PRSS33, PRSS36, PRSS38, PRSS56, PSG1, PSG3, PSG4, PSG6, PSG7, PSG8, PSG9, PTGDS, PTH2R, PTPN6, PTPN7, PTPRN, PTPRR, PYGM, RAB26,
RAB37, RAB44, RAC2, RARRES1, RASEF, RASGEF1A, RASGEF1B, RASGRF1, RASGRP2, RASGRP3, RASSF4, RASSF5, RBM46, RBM47, RBP4, RCOR2, RDH8, REG3G, RELN, RFX4, RGS1, RGS2, RINL, RNLS, RPGRIP1,
RPL3L, RTL5, RTL9, RYR1, RYR2, S100A2, S1PR5, SASH3, SAT1, SCG2, SCN1B, SCN5A, SCRT1, SCUBE1, SCUBE2, SDR42E1, SEBOX, SELENBP1, SELPLG, SEMA3F, SERPINA1, SERPINB9, SERPINF2, SERPINH1, SERTAD4,
SFTPC, SGIP1, SH2D1B, SH2D4B, SHE, SIGLEC1, SIGLEC15, SIGLEC24P, SIGLECL1, SIM1, SLAMF7, SLAMF8, SLC13A3, SLC17A8, SLC1A2, SLC24A2, SLC25A16, SLC25A18, SLC25A42, SLC25A44, SLC2A4, SLC30A2, SLC34A2, SLC38A5, SLC38A8,
SLC44A3, SLC44A4, SLC5A1, SLC5A10, SLC6A12, SLIT3, SMIM13, SMIM24, SMIM45, SMIM9, SMPX, SNAP25, SNCG, SNTN, SOHLH1, SORCS3, SP140, SP140L, SPACA3, SPATA31A1, SPATA31A3, SPATA31A5, SPATA31A6, SPATA31A7, SPATA31C1,
SPATA31C2, SPATA31E1, SPATC1L, SPATS1, SPINK1, SPOCK2, SPON1, SPP1, SPTA1, SPTLC3, SQOR, SRL, STAC, STKLD1, STON1, STON1-GTF2A1L, SULT1A1, SULT1A2, SULT1A3, SULT1A4, SULT1C2, SUSD1, SYNC, SYNGR3, SYTL5,
TACR2, TAFA2, TAGAP, TEAD2, TEKT5, TENM1, TENM4, TENT5B, TEX13B, TEX14, TEX19, TFF2, TGFB2, TGM2, TGM5, THPO, THY1, TIE1, TIMM17A, TKTL1, TMC1, TMC8, TMEM125, TMEM132B, TMEM139,
TMEM151B, TMEM232, TMEM255A, TMEM59L, TMEM64, TMEM65, TMEM74B, TMEM86A, TMPRSS3, TMSB4X, TNFRSF1B, TNRC6A, TNS1, TOR3A, TOX, TP53I11, TPD52L1, TRERF1, TRIM6, TRIM61, TRIM72, TRPM6, TRPV4, TSPAN1, TTLL9,
TTYH1, TUBA4A, TXLNB, UBXN10, UCHL1, UCN2, ULK4, UNC13D, UNC5CL, UROC1, USH2A, USHBP1, USP44, VAMP8, VASN, VCAN, VIL1, VWA2, VWF, WAS, WDR72, WFIKKN2, WIPF3, WNT10A, WNT2,
WSCD1, YPEL4, ZAP70, ZNF121, ZNF385A, ZNF385B, ZNF48, ZNF541, ZNF629, ZNF853, ZPLD1

Study: PMC7979715
